prostaglandin-I synthase activity
Bos taurus, Gene Ontology annotations

Catalysis of the reaction: prostaglandin H(2) = prostaglandin I(2).

Identifier: GO:0008116
Parent terms: is a intramolecular oxidoreductase activity
Aspect: molecular function
Evidence codes: EXP inferred from experiment; IBA biological aspect of ancestor; IEA electronic annotation; ISS sequence or structural similarity

Genes annotated directly (1):
- PTGIS (prostaglandin I2 synthase): enables, EXP PMID:8051072; EXP PMID:8280118; IEA; ISS; 1 more
